Pathway: Acyl chain remodeling of DAG and TAG
Species: Rattus norvegicus
Database: Reactome, Enrichment Map gene sets
Identifier: R-RNO-1482883.1
Note: members projected from human orthologs

Genes (7):
Awat2, Dgat2, Mgll, Pnpla3, Dgat1, Dgat2l6, Pnpla2
